pge
Homo sapiens, Harmonizome dataset GeneRIF Biological Term Annotations

Set type: biological term
Association: gene-biological term associations from literature-supported statements describing functions of genes
Measurement: association by literature curation

Genes (14):
ACSL4, CAV1, CHGA, CYP4F8, GHRL, IL17A, MMP1, PTGER1, PTGER4, PTGES, PTGS2, PTK2, SCNN1A, TLR4
